# response to gamma radiation

Organism: Homo sapiens
Source: Harmonizome dataset GO Biological Process Annotations 2023
Set type: biological process
Association: gene-biological process associations from curated gene annotations
Measurement: association by literature curation

Any process that results in a change in state or activity of a cell or an organism (in terms of movement, secretion, enzyme production, gene expression, etc.) as a result of a gamma radiation stimulus. Gamma radiation is a form of electromagnetic radiation (EMR) or light emission of a specific frequency produced from sub-atomic particle interaction, such as electron-positron annihilation and radioactive decay. Gamma rays are generally characterized as EMR having the highest frequency and energy, and also the shortest wavelength, within the electromagnetic radiation spectrum. (Gene Ontology, GO_0010332)

Genes (23):
- ATM (ATM serine/threonine kinase)
- ATR (ATR checkpoint kinase)
- CRYAB (crystallin alpha B)
- DCUN1D3 (defective in cullin neddylation 1 domain containing 3)
- FANCD2 (FA complementation group D2)
- HRAS (HRas proto-oncogene, GTPase)
- HSF1 (heat shock transcription factor 1)
- KDM1A (lysine demethylase 1A)
- LIG4 (DNA ligase 4)
- MAP3K20 (mitogen-activated protein kinase kinase kinase 20)
- MDM2 (MDM2 proto-oncogene)
- MEN1 (menin 1)
- MYC (MYC proto-oncogene, bHLH transcription factor)
- PRKAA1 (protein kinase AMP-activated catalytic subunit alpha 1)
- RPL26 (ribosomal protein L26)
- TLK2 (tousled like kinase 2)
- TMEM109 (transmembrane protein 109)
- TP53 (tumor protein p53)
- TSPYL5 (TSPY like 5)
- WRN (WRN RecQ like helicase)
- XRCC5 (X-ray repair cross complementing 5)
- XRCC6 (X-ray repair cross complementing 6)
- YAP1 (Yes1 associated transcriptional regulator)

Link: http://amigo.geneontology.org/amigo/term/GO_0010332
